VND6 binding targets (part 2 of 2)
Arabidopsis thaliana, Plant Cistrome DAP-seq (O'Malley et al. 2016)

Family: NAC
GEO sample: GSM1925607
Assay: DAP-seq on native, methylated leaf genomic DNA
Peaks: 12391
Target rule: peak summit from 1,000 bp upstream to 200 bp downstream of the gene start

Genes with a peak near their start, continued:
AT1G63855, KRP6, AT3G45680, AT1G77570, ABCA3, UGT85A4, AT4G16355, BG5, AT3G48070, MKK5, AT5G45630, AT1G31460, AT3G11380, AT1G68200, AT4G33040, AT3G01250, AT2G38150, AT3G62050, AT5G39581, AT2G33620, AT2G46170, AT1G32930, AT5G03452, AT1G02330, AT1G50580,
AT3G02650, MGD1, BASL, CIP1, AT2G11778, AT4G14190, AT4G36860, AT3G29300, AUR3, AT1G50890, EXO70D1, AT3G09550, AT3G48450, AT4G28300, AT5G12100, NF-YA10, BXL2, AT1G67238, AT3G58730, CYP71A13, AT5G57080, PLDBETA2, AT2G42180, RBL4, AT3G29110,
DFB, AT1G50220, AT1G79190, AT4G08730, AT5G22788, AT4G29905, AT5G38850, SHOT1, AT1G32860, AT2G40990, AT1G20240, MYB26, SCRL20, TPS02, NACA5, AT5G48560, ARV1, AT2G23834, AT1G22080, AT1G33010, AT1G32920, HMA2, AT3G56760, AT2G28090, AT4G24430,
DRH1, AT3G22410, AT3G18460, DUO3, AT3G19620, HON4, AT4G26582, AT3G58220, AT3G55485, AT1G18490, AL3, CRR28, AT5G64010, AT4G11560, FUT10, PMT2, AT5G10660, ANNAT8, AIP3, AT4G22320, AT1G67050, CYSB, AT5G64640, AT1G16270, ABAP1,
DUR, MES19, AT3G58340, GALS1, MUB6, AT5G07800, AT3G31068, AT3G49051, NHL25, RABA1g, AT5G10590, CYP705A2, AT1G11800, AT5G60805, AT4G22470, AT1G74360, AT3G55590, PAP18, ATPMEPCRC, AT4G12735, AT4G28790, AT3G52260, AT3G45510, AT3G56410, TRFL1,
AT2G04845, AT2G47560, SQS2, AT4G23510, UGT76C1, PDLP8, AT4G01703, AT1G12211, AT2G48075, CLE9, RGLG1, AT1G53440, VCL1, FKBP13, AT3G21650, AT1G78070, AT3G20720, AT5G53100, EMB2719, BBX31, AT2G19300, SRO3, AT1G29200, ATTPPA, AT1G65140,
AT1G11240, AT5G09850, AT4G14226, AT1G23560, AT4G09970, AT2G02900, NHO1, AT4G34220, AT5G62200, AT3G45670, AT1G79630, AT1G23710, AT5G59060, AT3G18170, FHY1, SK13, AT5G37140, AT5G14900, NAC053, AT5G44770, AT3G52620, AT1G50790, AT1G65570, AT5G24510, AT5G11990,
GATA1, EPR1, AT1G67855, CIP4, RABC2A, AT1G10090, AT4G34770, NF-YA3, AT5G25050, AT3G48240, RALFL20, AT1G61095, AT4G03175, AT2G16800, PMS1, AT3G60090, ADF5, STP6, AT1G49990, EMB1270, AT4G26350, AT3G04600, CEP2, AT2G01870, AT5G14890,
PAHX, GDC1, AT2G37670, AT4G25780, TSO1, AT1G62130, AT4G15970, HDH, BBD1, CNGC16, AT3G07810, DREB2B, AT2G21440, CB5-C, AT1G29660, ESK1, AT1G53366, HT1, AT1G10180, UBP25, AT2G37150, AT2G16530, AT1G72580, AT3G49970, AT3G02590,
TTL4, AT1G01300, CPK16, AT1G49250, NTMC2T5.1, PHT1;5, AT3G20650, AT1G27850, TK1a, AT1G01453, AT5G05020, AT1G60525, AT5G62340, AT1G55680, BHLH100, AO1, ABCB17, TMAC2, AT1G48400, AT5G27850, FDH, AT1G11100, AT1G63190, HMT-1, AT3G51270,
AT1G28650, WOX10, LIF2, AT5G65305, AT5G43440, LCR41, AT4G20250, AT2G18330, AT1G18360, PARG2, AT4G05540, AT1G75260, AT3G58530, LHCB2.3, AT4G12065, GLP10, AT5G55893, AT2G01920, ATOEP16-4, MIR319a, AT3G59890, AT4G33150, AT1G64130, AT4G26370, AT2G05430,
ABCB22, PERK14, AT1G31335, OBP4, ARABIDILLO-1, AT2G24380, AT4G32140, MIR156h, AT1G49210, AT1G59630, GAUT14, ATMAK3, AACT1, AT5G23840, AT2G24390, CBSX3, RLP24, SNC1, MIR827, ANAC087, AT3G18180, AT2G28605, AT1G75510, AT4G19420, AT1G72720,
DOX1, AT5G60070, AT3G47920, AT3G22030, AT3G48840, AT3G42150, AT3G15860, AT1G35035, AT4G17780, AT3G27770, AT4G32924, AT4G05494, ADK1, ABCA7, AT1G58225, AT3G15220, AT3G47170, MC2, AGC2-1, AT3G53400, AT3G27090, CRD1, ROPGEF5, CERK1, DOF4.3,
PP2-B10, AT5G22190, AT1G64120, ABO6, AT3G51325, AT2G40450, RHC1A, AT3G29830, AT1G08040, AT1G26410, ASE3, AT3G61960, AT5G39580, AT3G11395, RING1, AT5G09560, AT3G19235, AT1G66860, AT4G08740, RD22, NF-YB3, AT3G24065, AT5G17350, AT3G15040, AT1G63010,
AT5G19390, AT5G14690, AT1G11510, AT4G18815, TBP1, GLIP1, SPK1, LHT7, AT3G07570, AT3G05450, SDH1-2, AT5G13440, AT3G06780, AT1G18980, AT3G50835, AT1G03960, AT1G71410, AT1G77550, AT1G67520, cPT9, AT1G70550, 5PTase12, AT5G25340, AT1G48510, AT5G54930,
BBX10, MHK, AT3G45740, TAS3, AT5G47440, AT1G05615, AT3G13525, AT1G34490, AT1G21695, NAC070, AT4G37175, AT4G37820, AT3G46920, DRP4C, AT5G66790, EC1.3, AT3G14970, AT1G57565, AT4G14615, CYP704B1, TBL19, AT5G47590, AT5G24010, PIRL6, AT5G19473,
AT2G41600, KIS, AT4G04090, AT2G05580, AT5G24879, AT1G56670, PIRL3, AT2G36110, AT3G57540, AT4G20820, TOPP6, PHE1, AT5G06930, AT1G75400, AT2G29040, AT4G18650, AT2G33190, RLM1, AT1G04340, AT4G05260, AT5G26640, AT4G01700, AT1G75800, SCRL23, YKT61,
AT1G61470, AT5G14700, AT4G27435, RPL, AT2G16300, AT5G02970, AT3G55670, AT3G25200, AT1G33090, AT5G18970, AT5G58390, AT3G07025, AT1G01400, VPS34, AT1G52910, NUDT11, FLA12, emb1473, MLP-300B, AT5G64450, AT4G22850, AT5G44950, A7, TIM17-1, AT4G09100,
CEP3, AT5G54130, AT4G22592, AT5G55830, FRS7, AT2G29860, SERAT2;1, CYP86A2, AT5G53380, AT3G01570, RIC5, AT1G80620, RPN1B, AT3G60328, AT2G15740, AT3G20680, SNRK2-8, AT2G33090, AT1G27890, PWD, AT1G77960, AT2G25770, AT2G40200, AT1G63205, TAF14,
AT3G59200, AT5G60650, HEXO3, AT2G05360, AAC3, AT1G35350, GLN1;4, LPLAT2, AT2G29870, AT1G29465, AT4G17713, PUX3, RALFL5, CRT1b, AT3G27150, AT4G09130, AT3G54040, MPK9, AT1G26430, CYP89A7, AT4G10480, AT5G60335, AT4G16720, SUC7, AT4G31010,
AT1G50970, RPH1, AT1G60750, AT4G01230, PDH-E1 BETA, AT3G06220, AT1G10690, AT5G20060, RR20, AT3G24710, AT2G36540, NMT1, AT3G26910, AT3G52630, AT2G21640, AT5G64500, CASP1, AT1G49100, CML30, ALS3, AT3G17740, AT5G65860, ATK3, AT1G53370, AT2G16580,
AT1G26390, ECH2, AT5G44360, AT5G37310, PYL2, OPR2, AT5G49780, AT5G18755, RABG3B, AT1G49032, AT4G21780, AT1G34420, AT1G21470, CPK31, AT3G57790, AT1G52680, VFB2, AT1G57720, AT1G15385, AT2G32600, HAI1, AT5G18220, AT3G45330, TPR12, MEE48,
ILR1, AT5G41774, ARAC5, CSI1, AT2G38390, ABCA12, AT1G71280, AT5G10695, AT1G12320, AT3G54200, MIR426, WIH3, CHX20, AT1G60545, AT4G36790, AT3G06460, AT2G40350, AT2G33850, AT1G65560, CIPK17, AT1G35242, ECA4, UGE2, AT4G21250, AT3G10430,
AT1G80940, RHL41, ATLIG4, AT5G65180, AT1G16560, ROPGAP3, VAMP721, GGPS6, AT1G65120, AT5G66050, AT1G33670, AT4G30662, AT5G02385, AT5G58720, AT1G63510, AT5G38490, AT5G05480, CID12, ABCB3, BG3, AT2G20080, AT2G40070, IDH1, WRKY11, AT2G28770,
AT5G49900, AKR4C8, AT5G01734, ERH3, AT1G79620, AT1G53815, AT5G09290, AT1G21990, AT3G05350, SETH1, AT3G07190, AT2G21550, AT5G16360, AT2G14095, AT1G07190, AT4G23590, EMB2217, AT5G10210, SEC, AT1G43666, AT2G36600, AT5G41110, AT1G66940, GH9A1, CLE20,
AT5G03380, RLP47, ABCI14, AT5G17380, AT4G01328, AT1G30755, AT1G08790, AT4G10430, AT2G01300, FRD3, AT2G38690, CCH, AT4G05270, AT1G80520, AT1G10050, XCP1, ESP, AT4G27900, AT3G57420, AT3G46800, AT2G39782, CYCA3;3, AT5G44990, GTE3, THFS,
ZF2, AT1G02670, scpl20, RLM3, AT5G37860, AT5G25430, AT2G35420, ROPGEF10, AT5G49320, CPK25, AT3G47400, AT3G56510, RD2, MEF22, AT1G58120, CYP96A2, emb2170, AT1G75090, AT1G70780, AT1G17430, AT5G56890, AT1G76600, SYTB, AT1G18486, AT1G11362,
AT5G01215, AT3G24614, TED6, AT5G59540, AT5G43020, AT2G42290, AT5G43520, AT1G15450, AT3G19240, JMJ14, WRKY75, UNE9, AT3G06640, AT5G26300, BAP2, BDG1, AT5G53020, RWA1, LSF1, OEP6, AT1G50000, BZIP24, AT-HSFA5, AT1G53633, AT5G61340,
AT2G05790, URH1, AT5G57960, AT2G26470, AT1G80320, CRTISO, CYP709B2, AT5G10570, emb2742, RLP36, AT5G63020, AT2G29250, PDE149, PRMT6, MMH-1, AT4G16230, AT4G10596, RALFL19, AT1G69523, GLR2.4, MYB85, WAKL5, AT1G09410, ROPGEF9, CT-BMY,
AGL83, AT3G55890, GPAT1, AT3G50030, AT3G53810, AT5G46640, AT5G25470, AT2G19290, RLP7, AT3G14431, AT3G21215, GRP4, AT1G23180, MEE66, AT3G24450, MIR393b, ICL, AT5G15200, AT1G12000, AGP12, AT3G45730, LOX5, ABCC7, AT4G37510, IRX3,
AT2G37800, EDA31, CLE1, AT1G05510, AT1G19620, APG8A, ATAUX2-11, CAO, KOB1, AT1G61420, AT5G05880, AT3G19300, AT3G25573, MEF18, AT1G22850, AT3G43580, LCR50, DGK5, AT1G10455, AT1G74800, AT4G26380, AT4G22250, AT5G50290, AT4G20420, AT2G34890,
AT3G53010, AT5G55290, AT4G28430, ETG1, TRN2, AtIPCS3, AT4G24070, AT3G23880, AT1G75290, AT1G77790, AT1G23450, AT1G29210, AT3G58410, YUC8, AT1G22750, MRPL11, AT4G39050, AT2G31410, AT1G66180, AT3G14240, AT4G17210, RUXF, TRM34, AT4G26055, AT2G41190,
AT3G56350, BAT1, AT3G57960, AT4G25770, AT4G13840, AT4G09120, AT1G50070, ABCF4, AT2G27060, ELF5A-3, AT1G30660, LUL2, AT2G39040, AT4G17260, CRK40, AT1G23250, CID7, AT1G80290, TPI, AT2G02970, APX3, AT2G46850, SCE1, UMAMIT42, AT5G48690,
SCPL45, Hop2, LTL1, BAG1, AT1G76770, WRKY25, MAP2B, AT4G17990, PLA2-GAMMA, AT4G08280, AT5G17090, LCR76, AT1G11110, AT5G09480, AT5G57730, AT2G10440, AT1G66900, AT1G25300, ACR8, AT1G21395, AT1G28280, CHI, AT5G20160, AT5G44550, AT5G22791,
AT4G03285, AT2G27670, AT5G58412, AT1G59453, AT4G35030, AT3G61790, SK7, AT1G03020, AT5G24390, AT2G40711, SEP4, NFD4, AT5G61510, AT1G11520, GulLO6, AT2G33390, AT3G44955, NRAMP2, AT3G48790, AT1G48230, AT1G21790, AT2G41451, DGK3, AT3G63290, AT1G49832,
NTRC, AT1G20920, RALFL24, IAA18, AT3G54190, AT5G46440, PAH1, HIR2, TDR1, NF-YB8, AT4G36470, APG5, UBC29, AT3G09540, AT2G16790, AT4G29030, RBOHB, p24delta5, AT5G19860, SPP1, ATMPK13, AT2G05420, ANX2, AT1G60505, AT3G19010,
RALFL29, AT5G07090, AT4G33970, AT4G39530, AT5G63690, AT1G50270, AT1G68470, AT5G48900, AT1G72780, NRPB6B, AT1G80245, AT4G02760, AT1G24575, AT1G27480, AT5G26250, TPP2, AT1G75070, BAM5, AT4G28150, SVL3, AT3G44690, AT2G37840, TPK4, AT2G23400, AT3G04200,
ERF8, AT4G10507, AT3G52320, TAP38, CYP705A22, BHLH32, AT5G52780, ENODL9, AT5G42223, AT2G27390, GSTU25, IQD13, AT3G49810, AT3G05060, AT5G62970, AT1G69485, AT5G26730, sks14, AT2G32070, AT1G24420, AT3G56230, AT2G29300, AT1G80150, AT3G10460, HGO,
RPL24A, ENODL16, AT1G62970, AT4G12170, TOC64-V, AT3G11760, ABCA2, ABC4, UTr7, AT1G71730, AT5G50500, VEL1, AT5G53670, AT2G44940, AT1G61740, AT3G61720, AT3G27100, ACP1, AT2G34540, PPC3, AT4G28370, AT1G61350, AT5G66270, AT2G18721, AT4G34560,
AT4G18540, RCI2A, AT4G01810, AT2G43250, AT3G56590, AT2G24170, MBF1A, CRK36, EXPA14, AT1G01170, AT4G19400, AT3G53040, AT3G13680, SKIP1, AT5G56690, SGR2, ARF1, AT4G34550, CFM3A, CBL7, AT3G55650, DJ1F, MTM1, AT1G72620, AT2G05330,
AT4G31810, SKOR, AT1G77270, GRP5, CPL2, MIR834, ARI14, AT4G29250, AT2G41473, AT3G44150, RANGAP1, PEX11D, AT5G65274, AT1G23830, AT4G31660, BCCP2, AT1G52110, HIS4, AT2G12461, HK5, AT3G27220, AT3G12540, AT4G30020, EDA5, AT5G01740,
AT1G19310, AT1G58037, AT3G30705, AT5G55856, BAM1, AT3G45040, AT3G62097, RR16, AT4G28290, AT1G13370, ERL1, DAZ2, AT2G24330, AT1G31720, AT1G64625, PHOT1, hemf2, XTH10, SBTI1.1, TY1, AT5G13890, RKD4, AT1G27070, ABCA8, WRKY22,
IAA11, SCPL7, AT1G32250, NAC010, AT3G07115, ICK5, DI21, AT4G40085, AT3G26511, WRKY40, AT4G18180, AT4G36130, AT3G23270, AT3G05935, AT1G06923, AT2G32820, CLPB3, RLP21, CHLM, CYP71B34, EMB2423, AT5G67340, AT5G59070, AT5G38610, AT2G05310,
LBD15, AT2G32520, AT2G42670, AR192, GlcNAc1pUT2, ABCD2, CRK12, TES, AT5G02830, AT5G02090, PKT4, AT5G20600, AT3G50674, AT3G11510, AT3G52350, AT2G30270, AT4G12380, AT1G70250, AGL86, AT3G63320, HSF4, AT2G12646, AT1G78720, AT4G19250, AT5G44005,
AT1G06925, TLP3, AT2G29930, GSL04, AT5G38000, AT2G32320, AT5G17650, AT5G54760, AT2G44130, SUC9, MP, AT3G27640, GLR3.4, RECA3, AT5G27920, PTR4, PTR5, AT2G10340, AT1G64020, AT1G50870, MYB83, AT3G56580, AT5G67640, AT5G17360, AT5G25420,
AT1G49390, AT4G17098, ARO3, AT3G23760, EXPA24, AT4G39345, AT5G48740, AT3G16600, AT5G18850, C2, GolS4, AT1G13930, UBQ10, AT2G10260, AT2G38380, AT2G01800, AT1G51900, LAC5, AT4G05310, AFH14, AT4G03010, ISI1, MIF3, AT1G50690, AT1G34110,
AT1G61440, AT4G08640, ASML2, AT4G13620, AT5G03510, DSS1(V), AT1G23460, THH1, AT4G20100, AT1G80380, AT2G34300, ftsh10, UPS1, ATDUF1, AT4G18490, AT3G23170, AT3G48210, CIPK19, RNS1, ckl12, CDT1B, AT1G64563, AT1G63410, IQD26, AT2G43230,
WIH1, AT3G01030, ATBRXL2, AT3G45500, AT5G14730, DRP4A, AT1G76580, AT1G50120, AT5G41750, AT3G58330, AT5G49060, ZFP11, AT1G18470, CDC25, DBE1, SYP61, SEC15A, AT4G36988, XLG1, AT4G33610, AT3G60080, AT1G35330, TUB4, HOL2, AT2G19750,
AT5G40470, AT3G55930, AT2G29030, RLP20, AT2G39790, AT5G23170, AT3G03510, PTAC3, AT2G38900, AT3G46690, AT3G60420, AT5G11490, AT3G24840, AT4G29420, AT2G25330, AGP19, AT5G38700, AT2G43740, G3Pp3, Phox3, MIOX2, WPP1, AT2G43160, AT5G63220, CHX21,
PQL3, AT3G56360, AT4G22960, AT3G22690, AT4G01640, RUG3, CYP706A7, ANNAT3, AT3G18190, TDX, AT3G60380, ARF15, AT4G01895, AT2G46308, BHLH101, AT5G14990, AT1G27990, ABCF2, ALIS1, NRAMP6, PI4K GAMMA 1, AT1G75640, AT5G11480, SLAH1, CYP76G1,
PRA1.B3, AT1G01730, AT3G01513, SCP2, GH9B15, AT5G28320, AT3G10986, AT3G57020, AT3G60075, AT2G28870, AT5G06970, AT1G22290, AT5G62780, UBP1, AT2G03130, SLK2, AT4G18950, DAN1, AT5G51110, AT2G38580, LCR32, AT3G10440, AT1G66130, GAMMA-VPE, AT1G48970,
AT5G07135, CRK16, AT3G42850, CRK23, AT4G31070, UBP1B, MYB115, AT1G69460, AT1G53282, AT2G20625, AT3G46930, SIM, AT3G15770, UBP6, AT3G22720, AT3G26130, CYP88A3, AT3G60960, AT5G05910, AT2G34380, AT4G27595, AT1G29020, NAC032, BIP3, AT1G77580,
AT3G12420, AR401, AT5G65320, NAC094, AT3G62730, RPS6, ABCG41, AT3G25430, PP2C5, AT2G28315, AT3G18880, GGH3, AT3G58610, AT1G65130, MPK5, IQD3, PP2-B1, POM1, GTE2, ARO1, UMAMIT36, IAA20, TRZ1, AT4G18450, AT3G60410,
GSTU14, AT1G76360, NSL1, AT1G32910, AT5G38940, AT4G38560, AT5G01030, GGPS2, AT5G42203, AT1G12850, MIR416, AT1G06830, AT4G38640, AARE, RK3, AT4G39300, UGT74B1, AT3G16350, MS2, AT1G22480, DGS1, PUP6, PPR336, AT5G23390, AT1G02650,
AT3G13600, MES1, BEH1, AT1G77750, AT5G25170, NRPD1A, AT3G15680, AT5G66180, CAX6, AT5G16300, AT1G63530, AT1G53660, AT5G62900, AT1G61770, UBC33, AT2G29670, AT1G58122, AT1G50100, AT1G69470, AT3G01572, AT3G21660, IRX14-L, JRG21, AT4G38840, AT1G80250,
AT5G12300, CYP702A3, AT2G43960, AT5G36080, AT1G66420, RPN12b, AT3G04820, AT2G18465, AT5G37160, OPT5, AT4G36420, APRR8, AT1G28880, AT1G06330, AT2G15880, AT5G01890, AT1G02760, RLP55, THO1, SSL1, AT1G19170, AT3G16610, AT5G46115, FBD1, PIRL4,
ATRER1A, AT5G54940, OTP86, AT1G34575, ARI12, AT3G61300, AT2G12170, AT5G59050, AT1G10810, WRKY17, WDL1, AT2G39865, AT4G09647, TUB6, AT1G57630, AT4G21705, BON2, TPR13, NET4B, AT4G31200, AT1G47885, ROPGEF7, TCP24, AT5G67140, AT1G69430,
AT1G26970, LCB1, SYD, AT1G03740, AT4G15040, AT2G03565, AT2G27730, AT3G19230, HB-7, AT3G23460, AT4G04260, MLP168, AT5G39470, iPGAM2, AT5G37540, PHS2, AT2G21760, AT1G66930, MIR164a, AT1G60640, AT4G09440, AT1G56400, AT1G70640, HSF3, AT1G77480,
FY, XSP1, scpl28, AT1G13470, AT1G22430, PANC, AT3G46070, AT1G48220, AUD1, AT5G51310, XYP1, AT3G20280, AT4G17660, AT1G19500, AT3G07890, AT1G80230, eIF6B, AT4G34170, AT5G38250, AT1G47480, AT5G03450, AT1G29100, AT3G15055, AT5G53635, AT1G34520,
AT2G15730, AT1G42980, AT4G10330, AT2G29800, AT1G13755, VSR7, AT5G41530, AT3G07195, AT1G64050, arpc2b, IDH-IV, AT2G05294, RNS3, AMT1;3, AT2G19090, SUC6, AT1G07500, AT1G74410, AT5G39471, AT1G16225, AT3G27390, AT5G43450, AT1G72920, GSTU24, ORC3,
CYSA, PSAH2, AT3G01085, AT3G24250, AT5G38386, AT2G17710, DPD1, AT2G29820, bZIP68, AT2G02370, sks18, AT5G49350, AT3G30805, AT4G39840, FAP1, AT1G36070, AT2G18720, CPK14, TRM3, AT5G64400, AT1G29240, RKD2, AT5G60080, CYP710A1, AT5G44960,
NAC042, CPK26, AT3G01450, AT2G34170, ENO1, CYP71B38, AT5G37220, MTP11, AT2G42450, SK6, AT3G24615, AT5G04170, AIRP1, AT4G03580, AT3G54400, AT1G62690, AT3G27630, NAT7, AT1G05270, AT2G03610, AT4G21366, AT2G35605, IPT2, AT3G17750, ACHT4,
AT1G31175, CRF6, AT3G18350, RTFL11, AT1G31390, RPT5B, AT5G67410, AT3G44755, AT5G55550, AT5G57760, AT3G19274, AT2G32710, AT2G15640, AT4G21700, AT3G16880, AT1G26270, AT5G41550, AT1G71740, AT1G71290, CLE41, AT1G28610, AT1G75650, AT5G26330, AT5G14470, AT3G45760,
ILL5, AT1G01260, UXS5, AT4G30872, AT1G20410, AT3G47910, AT4G24420, AT3G18670, AT3G25960, AT4G03630, PIF7, PCR11, AT1G11850, AT4G13263, AT2G27505, AT5G16120, AT1G68700, UGT73C2, AT5G67040, AT3G03610, WAG1, AT2G27740, AT4G37409, AT1G56140, FDM3,
AT2G18270, AT3G05905, AT5G37320, AT1G30440, PAB1, AT3G13857, AT2G15500, AT1G64010, AT4G03200, ABCB18, MIR398c, AT5G62150, AT1G55930, AT1G53180, AT2G36440, AT4G16410, AT1G06645, RIC2, AT5G16420, AT5G43390, AT3G55190, CLE10, AT3G56740, AT5G57345, CYCD5;1,
ATXR2, AT4G11590, AT4G28450, ROP1, AT5G58000, AT4G38100, CYP96A15, AT2G34750, CAM6, AT2G30220, AT1G32880, HB23, AT1G29720, AT1G44130, RGTA2, AT3G59480, AGL105, AT3G47660, AT1G60240, AT5G55050, AT4G19360, FLS5, AT4G01335, UMAMIT28, HDG7,
MYB99, AT5G16870, ARI10, AT3G06035, AT5G12270, EMB1865, AT3G20220, AT5G51630, EDA12, AT5G52270, PKS2, BAS, AT2G05320, PFK6, AT5G64220, AT1G62760, MPK16, AT2G17740, AT5G28730, AT5G25840, AT5G62330, RPD1, LIP1, BAM3, AT1G47280,
AT1G73320, CYP96A1, AT4G38650, AT1G09150, AT3G60340, PGSIP3, AT1G73340, AT1G13485, AT5G64395, NIK2, AT4G11690, AGP21, AT3G58250, AT3G18450, APX5, LEA, ALDH3H1, AT4G40065, PIR121, PAP22, AT5G24680, BUBR1, MYB76, AT3G61389, AT2G35900,
AT2G27720, AT5G05945, AT4G18100, AT3G06778, EIN4, AT2G19920, AT3G25577, AT1G53930, LAP3, ABCC13, AT1G16950, CRK7, AT5G03090, AT2G46375, AT2G45390, AT4G33280, UBA 2, MYB97, FIM1, MPK20, AT1G27690, AT1G56045, AT1G10790, AT4G34320, AT1G27050,
AT1G75600, AT2G31990, AT1G32160, VOZ2, Tic20-IV, AT2G23060, AT1G30680, AT3G13230, AT2G16220, AT1G62981, AT2G33796, AT5G14560, U6-29, AT1G49900, IQD19, AT1G03670, AT4G16930, AT3G02670, SRP2, AT2G20921, AT4G21770, AUX1, AT5G37000, AT3G22700, AT3G28190,
AT5G02960, AT2G01175, IRX9, PDX1.2, AT1G74450, AT2G15325, AT3G49480, BGLU1, MBD4, CYP76C2, AT1G25480, MAN1, AT1G19020, HVA22J, ATG2, AT1G67000, AT5G41730, DCL4, G3Pp2, OFP6, AT3G46050, CYCP4;3, AT1G77890, AT5G24080, YSL2,
AT1G09310, AT5G01980, ATSRL1, DCP1, AT5G13070, AT1G25472, TASIR-ARF, TBL24, AT5G54365, AT4G33900, AT1G13750, EMB3006, AT3G25550, AT2G23920, APL, AT2G18196, TBL3, AT5G39480, AT5G18160, AT2G21510, AT1G16905, ARF16, KEU, AT1G53030, AT4G20095,
CXE18, AT4G33490, NACA3, AT3G11560, AT5G60615, AT5G23710, AT5G37410, SNL1, AT1G49830, TPX1, AT3G21781, AT3G54130, AT2G16360, AT1G04500, AT3G25410, AT3G16210, AT3G16680, AT3G15111, AHL1, C/VIF1, PAP16, AT3G11130, LON4, CYP71A25, AT4G00752,
PP2-B11, UBA1A, UNE2, AT5G39380, AT3G57250, AT5G28010, AATP1, SAH7, AT4G32440, AT5G09430, AT3G14595, AT3G09950, AT5G55330, NAPRT1, AT3G49640, SAL2, AT4G03120, AT1G67020, AT1G12855, AT1G30830, HSFB4, AT4G15050, NDL3, AT1G51410, RPS14,
AT1G70720, CYP71A15, AT3G21338, AT3G03405, AT5G65120, AT1G50980, SPT, REM22, AT3G22440, AT4G31570, WOX11, AT1G72800, IMPA-1, AT5G19670, AT5G12120, AT3G09980, ATUBC2-1, SGT, DAZ1, AT5G67220, AT1G69890, AT4G05497, BIO1, DAA1, AT5G18320,
AT5G44590, ACX2, AT5G17740, AT2G30930, AT1G03022, LEA7, AT3G09510, NATA1, AT3G23390, AT1G02540, TTG2, AT2G28570, LCR2, AT4G14225, PSK1, AT5G51840, UNE5, ARI9, AT3G14520, AT4G40070, AT2G43180, ATL43, AT1G30130, AT4G34330, MGP4,
TOP1BETA, LPAT3, AT5G55950, AT4G18905, AT4G33780, AT2G20380, AT1G03510, AT3G03852, EDD1, AT5G55460, ProT3, AT5G20450, AT5G33370, PAC, AT3G50990, AGL55, AT5G64090, TRM12, AT2G36200, AT3G56050, AT1G33500, LIL3:2, AT3G57680, AT2G18860, AT3G19790,
AT1G20120, AT5G64110, AT1G78820, AT5G42490, AT3G50190, AT4G05240, AT3G22104, AT4G25845, MIR169h, AT1G43630, CYP707A2, AT3G53320, NOA1, GAE3, AT3G25545, AT5G39940, AT5G01140, MFP2, AT3G16780, AT2G20463, AT1G02710, AT2G31700, AT5G45020, AT3G49300, EMB3123,
CYP76C4, RGF2, HO3, AT4G22840, ML3, MEE69, AT1G11970, ADS1, AT1G03660, XLG2, LON3, AT2G31725, AT3G03130, CRK13, AT5G48310, AT3G48510, AT3G51360, TUA2, AGC1.5, NAC2, CTL2, AT5G40400, AT3G02100, AT1G14270, AT1G28870,
APX6, AT4G10925, AT3G23175, AT5G60610, AT1G15850, AT5G48500, AT1G77770, AT2G03010
